# HIVEP3 (HIVEP zinc finger 3)

Organism: Homo sapiens
Source: ChEA3 tissue library, prostate
Content: genes co-expressed with the factor in samples of this tissue

Co-expressed genes (300):
MACF1, SPEN, VPS13D, UBR4, PRDM2, RUNX1, TMEM106A, RNF213, FMN1, DNHD1, KCND3, SZT2, ASH1L, ARHGAP26, ARID5B, RERE, ITGAX, KMT2D, AKNA, AKAP13, CREBBP, TEP1, CIITA, KIAA1217, PDE4B,
ARID1A, PATJ, PER2, CHD2, NOTCH2, MAML2, SHANK2, NBPF19, TCF7L2, KMT2A, CREB3L1, RASEF, DNAH1, FRMD4A, CROCCP3, SRRM2, TMEM63A, KCNC4, CYP3A5, CACNA1C, TBC1D8, CCDC40, CLCN6, RP11-274B21.1, HDAC4,
SLC22A20P, C2CD3, PLEKHM1P1, DIP2C-AS1, MRNIP, LRRC4, NBPF9, ADAMTS9, HELB, AMPD3, TACC2, PIGL, SMG1P1, SMG1P3, SMG1, NBPF10, NFATC2, HECTD4, CRACR2A, ETV6, ARID3B, NUTM2D, NUTM2B, BCAS3, CFLAR,
RASGRP3, ACSF3, CCDC30, ANKS3, B3GAT1, SYNJ2, ZFP36, CEACAM19, VMP1, DAPK2, EGR2, TUT4, NLRC3, NPIPB4, SMG1P4, ZNF8, CLEC2D, AGO3, MDM4, NBPF14, TTC39A, OPRD1, ANKRD36B, TRAPPC12, SPN,
BCL6, PHACTR4, NPAS2, ESRRG, ADGRE2, RYR3, PIEZO2, KATNIP, ZNF333, POGZ, CLEC16A, C15orf40, L3MBTL1, SETBP1, RP11-486B10.4, SVIL, LRP1, EP300, PLA2G4C, ITK, CATSPERB, CASP10, RNPC3, POLN, BAZ2B,
C2, SIK3, RUFY3, ECHDC2, SFMBT2, GALNT16, EP400, SPDYE16, BICRA, OLA1P3, VPS53, MAN1C1, ERC1, RABGAP1L, FARP1, PPP1R12B, SRCAP, MCF2L, MTUS1, ZNF532, FNIP2, SYNE2, MLXIP, WDFY4, GAB2,
EP400P1, MYH7B, DEPP1, PPP1R13B, ANKRD36C, TNRC6C, SLC1A6, TTC34, GSDMB, NLRC5, RNASE10, TCP11L2, C5AR2, MS4A4E, MIDEAS, HCAR1, RFFL, TSSC2, PEAK1, SLFN12L, ATAD2B, MYSM1, ASPG, DRC8, C2orf92,
ACCS, AHNAK, AP4S1, SNED1, ACOT11, PCF11, UBAP1L, ADAMTS4, RC3H1, PCDHGB7, SRRM1, SLC27A1, NPHP3, GTF2IP7, ASPA, CA5B, ADRB1, NCOR2, DRC3, RP11-454F8.2, PHLDB1, ENOSF1, KLHL6, RIC3, STARD13,
CHRD, SBF2, SYT2, CATSPERG, NPIPB5, DNAH7, EPC1, FYB2, ATXN7, FBXO42, MYO9A, RGPD5, ZNF555, LA16C-431H6.6, NUTM2G, PRKCH, SGIP1, AFF1, SLFNL1, RP11-188C12.2, NPIPB3, TCF7, RREB1, RAB11FIP1P1, C5AR1,
MYO1F, NEIL1, NFKBID, TRIM66, SPATA31G1, CYTH4, PRKCE, SIDT1, ACAP1, LRCH3, RNF115, ZNF439, KAZN, SEC31B, RP11-192H23.4, RGMA, CLMN, SLC22A23, EGR1, CATSPER2, PCNX2, ZBTB40, PLAGL1, TRIM73, INO80D,
INSR, HIVEP1, CGNL1, USP24, CTCFL, ALOX12P2, ZNF407, KANSL1, THSD4, SRSF4, FBXL20, HINFP, MBD5, NOTCH2NLA, ATXN1, RP11-229P13.2, USP6NL, METTL21A, MACROD2, CHP2, RP11-216M21.1, CHST12, KIF13B, NFASC, JMJD1C,
DENND3, NCKAP5L, MOB3C, SYT15, GLB1L3, RNF207, CUX2, CHD7, FAM120B, PABIR3, GTF2IRD2, AP3B2, ACACB, CACNB2, BBS5, PER3, C12orf76, SPATA6L, GALR1, DTX2P1, SOCS2, PSMG4, STARD9, CASZ1, SLC14A2
